Voltage-gated potassium channel Kv7.1 (KCNQ1)
Therapeutic Target Database, successful target

Gene: KCNQ1
Synonyms: Voltage-gated potassium channel subunit Kv7.1; Potassium voltage-gated channel subfamily KQT member 1; Kv7.1; KVLQT1; KQT-like 1; KCNQ1 channel; KCNA9; KCNA8; IKs producing slow voltage-gated potassium channel subunit alpha KvLQT1; IKs producing slow voltage-gated potassium channel alpha subunit KvLQT1
Class: Voltage-gated ion channel
Function: Associates with KCNE beta subunits that modulates current kinetics. Induces a voltage-dependent by rapidly activating and slowly deactivating potassium-selective outward current. Promotes also a delayed voltage activated potassium current showing outward rectification characteristic. During beta-adrenergic receptor stimulation participates in cardiac repolarization by associating with KCNE1 to form the I(Ks) cardiac potassium current that increases the amplitude and slows down the activation kinetics of outward potassium current I(Ks). Muscarinic agonist oxotremorine-M strongly suppresses KCNQ1/KCNE1 current. When associated with KCNE3, forms the potassium channel that is important for cyclic AMP-stimulated intestinal secretion of chloride ions. This interaction with KCNE3 is reduced by 17beta-estradiol, resulting in the reduction of currents. During conditions of increased substrate load, maintains the driving force for proximal tubular and intestinal sodium ions absorption, gastric acid secretion, and cAMP-induced jejunal chloride ions secretion. Allows the provision of potassium ions to the luminal membrane of the secretory canaliculus in the resting state as well as during stimulated acid secretion. When associated with KCNE2, forms a heterooligomer complex leading to currents with an apparently instantaneous activation, a rapid deactivation process and a linear current-voltage relationship and decreases the amplitude of the outward current. When associated with KCNE4, inhibits voltage-gated potassium channel activity. When associated with KCNE5, this complex only conducts current upon strong and continued depolarization. Also forms a heterotetramer with KCNQ5; has a voltage-gated potassium channel activity. Binds with phosphatidylinositol 4,5-bisphosphate. Potassium channel that plays an important role in a number of tissues, including heart, inner ear, stomach and colon.

Drugs by highest clinical status
Approved: Indapamide (blocker)
Terminated: L-768673 (inhibitor)
Investigative: N-(3,3-Dimethyl-cyclopentyl)-4-hexyloxy-benzamide (inhibitor); (3R,4S)-293B (blocker (channel blocker)); HMR-1556 (inhibitor); R-L3 (activator); 3S,4R-293B (blocker (channel blocker)); N-(3,3-Dimethyl-butyl)-4-indol-1-yl-benzamide (inhibitor); L-735,821 (blocker); N-(3,3-Dimethyl-butyl)-4-hexyloxy-benzamide (inhibitor); ML277 (activator); IKs124 (blocker (channel blocker)); N-(2-Diethylamino-ethyl)-4-hexyloxy-benzamide (inhibitor); zinc pyrithione (activator); XE991 (blocker (channel blocker))
